Transcription factor: eor-1 (C2H2-type domain-containing protein;Zinc finger protein)
Species: Caenorhabditis elegans
Database: TFLink, small- and large-scale evidence

Targets (864):
aagr-3, aakb-1, aakg-5, abcf-3, abtm-1, acer-1, acin-1, aco-2, acs-19, acs-2, act-1, act-2, act-3, adah-1, adh-1, adr-1, agt-2, aha-1, ahcy-1, ahsa-1, ain-1, aip-1, air-2, aka-1, akap-1,
akap-17A, akt-2, aldo-1, algn-10, algn-6, allo-1, apb-1, app-1, aps-1, aps-2, aps-3, arf-1, arp-11, arrd-19, arx-2, asb-2, ash-2, atad-3, atf-7, atfs-1, atg-9, atg9, athp-1, atm-1, atp-1,
atp-2, atp-3, attf-2, attf-3, atx-2, baf-1, bag-1, bath-36, bath-40, bath-42, bcat-1, bet-2, bmy-1, brc-1, bre-4, btbd-10, bud-31, cab-1, cah-4, cap-1, cap-2, catp-8, cblc-1, cbp-1, ccar-1,
cct-1, cct-4, cct-7, cct-8, ccz-1, cdc-48.1, cdc-6, cdd-1, cdgs-1, cdk-12, cdk-5, cdk-7, cdkr-3, cebp-1, cebp-2, cec-1, cec-5, ceclc-5, ced-5, ced-9, ceh-20, ceh-38, cel-1, cept-2, cest-24,
cgh-1, chd-7, chmp-7, cJTB-like, cku-80, clec-53, clh-5, clic-1, cls-2, cls-3, clsp-1, clu-1, cogc-2, coh-1, col-2, col-38, col-71, copb-2, copd-1, copz-1, cox-14, cox-4, cox-5A, cox-5B, cox-6A,
cox-6B, cox-6C, cpf-2, cpsf-1, cpt-2, cpz-1, crh-1, crh-2, crt-1, csb-1, ctf-4, cts-1, cul-4, cup-14, cup-2, cyb-1, cyc-1, cyc-2.1, cye-1, cyk-3, cyk-4, cyl-1, cyn-1, cyn-10, cyn-3,
cyn-4, cyn-7, czw-1, dad-1, dcn-1, ddp-1, ddx-15, ddx-17, dgat-2, dhhc-10, dhhc-7, dhs-25, din-1, dld-1, dli-1, dlk-1, dnc-1, dnj-11, dnj-12, dnj-13, dnj-14, dnj-19, dnj-22, dnj-28, dnj-29,
dnj-9, dnsn-1, dot-1.1, dpm-3, dpy-22, dpy-23, dpy-27, dpy-30, drap-1, drr-2, ears-2, eat-16, ech-2, ech-4, edc-4, eef-1A.1, eef-1B.1, eef-1G, eef-2, efl-1, egg-5, egl-21, egl-30, egl-4, egl-9,
ego-1, ego-2, eif-1.A, eif-2Bbeta, eif-2gamma, eif-3.B, eif-3.C, eif-3.D, eif-3.E, eif-3.I, eif-3.J, ekl-1, ekl-4, elo-1, emb-1, emb-4, enol-1, enpl-1, eor-1, epc-1, epg-6, epg-7, epn-1, erfa-1, ero-1,
etr-1, evl-14, exos-4.1, exos-8, fau-1, fbp-1, fbxa-90, fbxb-58, fbxc-33, fcd-2, fib-1, fipr-17, fkb-1, fkb-2, fkb-6, FKBP-2, fkh-7, fld-1, fmo-2, frm-10, ftt-2, fust-1, gad-1, gdh-1, gei-4,
gex-3, gfi-3, glit-1, gmeb-1, gmps-1, golg-2, gpap-1, gpcp-1, grld-1, gsa-1, gsp-2, gtbp-1, gyf-1, gyg-1, haf-3, har-1, hat-1, hcp-6, hel-1, hgap-2, hif-1, his-1, his-3, his-48, his-72,
hlh-11, hlh-30, hmg-1.1, hmg-1.2, hmg-11, hmgs-1, hpk-1, hpr-17, hpr-9, hrpa-1, hrpk-1, hrpu-1, hsp-1, hsp-110, hsp-16.2, hsp-16.41, hsp-3, hsp-6, hsp-60, hsp-70, hsp-90, hsr-9, hst-6, htz-1, hxk-1,
icd-1, icd-2, idh-1, ife-4, ifet-1, iff-2, ify-1, ikke-1, ile-2, ilkp-1, ima-2, imb-1, imb-2, imb-3, imp-2, ins-39, ints-1, ints-4, ipla-2, ipla-6, ire-1, jhdm-1, jmjc-1, jmjd-1.2, jmjd-4,
jtr-1, jun-1, kbp-4, kel-3, klc-1, klp-18, knl-1, knl-3, larp-1, larp-5, lbp-9, lec-4, lect-2, lem-4, let-526, let-607, let-630, let-70, lgg-1, lgg-2, lig-4, lin-13, lin-14, lin-15B, lin-23,
lin-28, lin-35, lin-38, lin-46, lin-5, lin-53, lin-54, lin-59, lin-66, lin-7, lin-9, lit-1, lpd-2, lpd-7, lron-10, lsd-1, lsm-1, lsm-5, lsm-7, maa-1, mafr-1, mai-1, mak-1, mak-2, malt-1,
mans-3, mask-1, mbf-1, mbk-1, mcd-1, mce-1, mcrs-1, mdf-1, mdh-1, mdl-1, mdt-19, mdt-6, mei-1, mek-5, mekk-3, mes-6, met-1, mev-1, mex-1, mfsd-6, mif-3, mif-4, mig-2, mig-5, misc-1,
miz-1, mlk-1, mnk-1, mob-2, mob-3, mog-4, mpdu-1, mpz-5, mrg-1, mrp-2, mrpl-17, mrpl-28, mrpl-37, mrpl-49, mrpl-55, mrps-17, mrps-18C, mrps-21, mrps-6, mrps-7, mtcu-2, mtm-3, mtrr-1, mtx-1, mut-15,
myrf-1, myrf-2, nac-3, nape-1, nasp-2, natc-1, nbet-1, ndc-80, ndk-1, nfki-1, nfx-1, nfya-1, nfyc-1, nhl-2, nhr-1, nhr-104, nhr-135, nhr-142, nhr-207, nhr-32, nhr-40, nhr-47, nhr-48, nhr-49, nhr-57,
nhr-68, nipi-3, nlp-24, nlp-76, nmat-2, nol-10, nol-56, nos-3, npp-10, npp-12, npp-14, npp-16, npp-18, npp-2, npp-20, npp-7, npp-8, npr-23, nra-2, nra-3, nrde-2, nrde-4, nsf-1, nspc-17, nst-1,
ntl-11, ntl-2.1, ntl-4, nucb-1, num-1, nuo-1, nurf-1, oaz-1, oga-1, orc-5, ostf-4, otub-2, pabp-2, par-2, pas-4, pas-5, pbrm-1, pbs-7, pcaf-1, pccb-1, pck-1, pcm-1, pcmd-1, pcn-1, pde-12,
pde-4, pdhk-2, pdi-3, pdi-6, pdr-1, pek-1, pen-2, perm-3, pfd-1, pfd-3, pfd-6, pfn-2, phb-1, phb-2, phm-2, pifk-1B, pigm-1, pisy-1, pkc-3, plin-1, plp-2, plrg-1, pms-2, pola-1, polh-1,
ppfr-1, ppgn-1, pph-4.1, ppk-3, ppm-1.A, ppm-1.H, ppm-2, pqn-20, pqn-21, pqn-27, pqn-51, pqn-59, pqn-70, pqn-87, prcc-1, prmt-1, pro-1, prp-19, prp-8, prpf-4, ptp-4A2, ptr-24, ptrn-1, puf-9, pyc-1,
rab-1, rab-11.1, rab-14, rab-18, rab-3, rab-5, rab-7, rabx-5, rad-23, rad-51, rae-1, ran-1, ran-5, rbc-2, rbd-1, rbf-1, rbg-1, rbg-2, rbg-3, rbm-25, rbm-26, rbm-39, rbr-2, rde-10, rde-2,
rde-3, rde-4, rde-8, rfc-4, rfp-1, rga-8, rgs-4, rgs-6, rheb-1, rib-2, rme-1, rme-4, rnf-1, rnp-6, rom-4, romo-1, rpb-11, rpb-3, rpl-10a, rpl-11.2, rpl-12, rpl-13, rpl-15, rpl-17, rpl-18,
rpl-18A, rpl-21, rpl-22, rpl-23, rpl-24, rpl-28, rpl-29, rpl-3, rpl-31, rpl-32, rpl-34, rpl-35, rpl-36, rpl-36A, rpl-37A, rpl-39, rpl-41.2, rpl-5, rpl-6, rpl-7, rpl-7A, rpl-9, rplp-0, rpn-11, rpn-12,
rpn-13, rpn-2, rpn-3, rpn-5, rpn-8, rpn-9, rps-10, rps-12, rps-13, rps-14, rps-15, rps-15A, rps-17, rps-18, rps-19, rps-20, rps-21, rps-23, rps-24, rps-26, rps-27, rps-27A, rps-28, rps-3, rps-3A,
rps-4, rps-5, rps-9, rpsa-1, rpt-1, rpt-2, rpt-4, rpt-6, rsl-24D1, rsp-1, rsp-2, rsp-3, rsp-5, rsp-6, rsp-7, rsr-1, rund-1, ruvb-2, sam-4, san-1, sar-1, sas-4, sax-1, sax-2, sbt-1,
scc-1, scc-2, sco-1, scpl-3, sdc-2, sdha-1, sdhd-1, sdz-35, sec-15, sec-16A.2, sec-22, sec-24.1, sec-3, sec-61.A, sec-61.B, sec-61.G, seip-1, sel-10, serp-1.1, set-16, set-21, set-26, set-4, sgt-1, simr-1,
sin-3, sir-2.2, ska-1, ska-3, sld-2, slrp-1, sma-9, smg-1, smgl-2, sms-2, smu-1, snpc-3.4, snr-3, snr-7, snrp-40.1, snt-4, soc-2, sod-2, sor-3, spas-1, spc-1, spcs-2, spk-1, spp-14, sqd-1,
sqrd-1, sqv-3, srh-16, srh-2, srh-89, sri-5, SRP54, srpa-68, srr-10, ssup-72, stau-1, sti-1, sucl-1, sup-35, supr-1, swp-1, swsn-3, swsn-6, syd-2, syd-9, syf-2, sym-4, symk-1, syx-5, szy-20,
taf-11.3, taf-12, taf-4, tag-280, tag-281, tag-340, tag-342, tag-353, tag-65, tag-77, tasp-1, tatn-1, tba-2, tbb-1, tbc-11, tbc-14, tctn-1, tent-5, tftc-1, thoc-5, thoc-7, tiar-1, tiar-2, tim-1, timm-17B.1,
timm-23, tin-9.2, tmbi-4, tmem-107, tomm-20, tos-1, tra-4, trap-1, trap-2, trap-3, tre-1, trm-2A, trpp-9, tsn-1, tsp-21, ttc-7, tub-2, twk-5, txdc-9, uba-5, ubc-25, ubc-6, ubc-7, ubc-9, ubh-4,
ubq-1, ubql-1, ubxn-6, ucr-1, ucr-2.2, ufbp-1, uggt-1, ugt-50, unc-1, unc-108, unc-112, unc-115, unc-14, unc-16, unc-33, unc-40, unc-50, unc-60, unc-69, unc-76, unc-80, unc-85, unk-1, urm-1, uso-1,
utx-1, vbh-1, vdac-1, vgln-1, vha-1, vha-12, vha-13, vha-15, vha-8, vhp-1, vig-1, vps-2, vps-32.1, vps-36, vps-37, vps-4, vps-51, vps-60, wapl-1, wdr-23, wdr-46, wdr-5.1, wht-3, wip-1, wrm-1,
wve-1, wwp-1, xbp-1, xbx-6, Y74C10AM.1, zfp-1, zfp-3, zip-1, zip-2, zip-9, zipt-9, ztf-7, zyg-1, zyg-11
